microRNA set: 3-oxoacid CoA-transferase activity
Species: Mus musculus
Database: miEAA, miRPathDB GO Molecular function mature

microRNAs (1):
- mmu-miR-188-3p
